Organism: Homo sapiens
Source: ChEA3 tissue library, other lower GI
Content: genes co-expressed with the factor in samples of this tissue

Co-expressed genes (300):
DDX46, MTDH, YTHDC1, XPNPEP3, PRP4K, TAF1D, SGO2, ZBTB8B, TRAPPC2, EIF5B, UPF2, RNPC3, METAP2, TMEM192, C15orf40, YIPF4, RSBN1L, SLC35E3, ZNF793, CBX3, LARP1B, ZNF506, ARB2A, AHI1, RSRC2,
ZNF556, NSRP1, SNX22, SAG, MITD1, SOX4, NRDE2, PRXL2C, DNAL1, FAM133B, RFC1, ZNF554, EIF3J, CA5A, ZBTB25, NMT2, FAM161A, ORC6, C5AR2, NPFFR1, DYNC1I2, PRPF38B, ZNF382, KIN, SYF2,
ZNF7, WDR31, ZNF8, RSPH3, ZNF302, HINT3, CWF19L2, CD200, GOSR1, GFOD2, GABPB2, RBBP6, LYRM7, PPIG, ZNF665, C3orf62, ZNF835, IFT54, SEC62, BRD3, NUBPL, ZC3H8, TSLIG3C, MGC2752, DHFR2,
EMX2, RAD51C, DNAAF1, MCF2L2, FRMPD1, AC074019.2, CMB9-22P13.1, TBCCD1, PPP2R3C, MPHOSPH8, CWC25, POLR1G, KIF6, ZNF791, TMEM161B, ZRSR2, GDPGP1, PTGES3L, SDCCAG8, METTL21A, ZNF99, RASEF, LIN52, C17orf75, SFI1,
SRRM1, CACNG8, SNRNP27, RPL32P3, RASGRP3, PGBD4, MPLKIP, ZNF713, ARID4B, DRAXIN, GEMIN6, NKAP, SCRG1, NKAPD1, METTL2B, GTF2IRD2, ZNF844, CNR2, TCF23, HEPACAM, LRRC69, SYAP1, HMGB1P5, P2RX5-TAX1BP3, TTF1,
ZC3H13, VASH2, LRRC2, CHST12, ZNF567, WDR70, DOCK8-AS1, GBP1P1, CEP104, CACNA1A, TRIM72, SFSWAP, CCDC191, DNAJC7, EFCAB11, IHO1, RSBN1, TSLIG1, AAK1, ZNF26, MEMO1, SKA1, MRNIP, ORAI2, TRAPPC5,
ZNF396, CERS5, RP11-307A17.2, PNPT1, ZNF383, POLN, LDLRAD2, ZNF431, SENP7, SHOX, HCAR1, FCF1, FAM227A, AP006285.1, AP006285.2, SLTM, RBM22P2, AIRIM, TRMT10B, RSRC1, BBOF1, CICP27, DUSP28, DHODH, CEP126,
STAG3L2, MPV17L, DYNC2I1, TUBD1, PRRG3, USP8, CABYR, ERICH1, IMMP1L, POLR2J3, CRX, TMEM213, HMGB1P39, FCRL2, MAPK9, RP11-111M22.2, PFDN1, HSPA4L, AC073065.3, TATDN3, NEK5, ZNF273, GMEB1, FAM221A, RP4-701O16.5,
MMACHC, MRPS17P1, KNOP1, CEBPZ, CRYZL1, MTFMT, BNIPL, ART3, TMEM266, CFAP97D1, NMNAT1, MTA3, ZDHHC24, SCAND2P, KIR3DX1, TRUB2, ETFBKMT, CCDC174, FRG1HP, STMND1, RPAIN, KLK11, CIRSR, MORN3, TRIM73,
RP11-365F18.3, FBXO48, SPRYD4, PHACTR4, CHAF1B, FBXL20, TBCA, ZNF283, UPF3B, C4orf36, CTD-2521M24.4, FBXL18, LRTOMT, CTD-3105H18.14, PAAF1, DRC8, TOP1, HNRNPM, ABCB5, RP11-566K19.12, GADD45GIP1, GGCX, CFAP251, RILPL1, GRK4,
HINFP, UTP15, ATP5ME, WBP4, XRRA1, LARP7, EIF2S2, PCBD2, RIPPLY3, TRIM16L, ZC3H12D, PTGR2, TIPIN, C12orf43, GARRE1, TNFRSF9, GIGYF2, E2F3P2, TSPAN10, EXPH5, AC110926.4, RP11-229P13.2, RNFT2, RP11-331G2.6, DZANK1,
MRPL1, PSMD14, TMEM156, SLC36A2, CFDP1, OR7D2, MRPL41, YPEL1, PPIL6, STAG3L3, SMARCA4, CIMIP5, TMA16, INO80B, TMCO1, ELAVL1, RAB13, GPAA1P2, AP1M1, MTO1, SELENOS, PPP5D1P, ZNF234, PIGX, CYP1A2

Transcription factor: ZBTB8A (zinc finger and BTB domain containing 8A)
